Gene set: HSP12
Species: Saccharomyces cerevisiae
Database: Enrichr library PPI Hub Proteins
Set type: proteins that physically interact with the named protein or belong to its complex
Resource: http://amp.pharm.mssm.edu/X2K

Genes (139):
- SHP1 (protein phosphatase regulator SHP1)
- RPT6 (proteasome regulatory particle base subunit RPT6)
- OLE1 (stearoyl-CoA 9-desaturase)
- APC1 (anaphase promoting complex subunit 1)
- SRO9 (Sro9p)
- GND2 (phosphogluconate dehydrogenase (decarboxylating) GND2)
- POL1 (DNA-directed DNA polymerase alpha catalytic subunit POL1)
- LAG2 (Lag2p)
- MRF1 (Mrf1p)
- RIF2 (Rif2p)
- TRF5 (non-canonical poly(A) polymerase TRF5)
- STH1 (RSC chromatin remodeling complex ATPase subunit STH1)
- SMC1 (cohesin subunit SMC1)
- SST2 (GTPase-activating protein SST2)
- EAF1 (Eaf1p)
- SSB1 (Hsp70 family ATPase SSB1)
- VMA7 (H(+)-transporting V1 sector ATPase subunit F)
- PET111 (Pet111p)
- PEX11 (Pex11p)
- ADE16 (bifunctional phosphoribosylaminoimidazolecarboxamide formyltransferase/IMP cyclohydrolase ADE16)
- PHO4 (phosphate-sensing transcription factor PHO4)
- IRE1 (bifunctional endoribonuclease/protein kinase IRE1)
- RPL22A (60S ribosomal protein eL22 RPL22A)
- ECM4 (S-glutathionyl-(chloro)hydroquinone reductase)
- DED1 (DEAD-box ATP-dependent RNA helicase DED1)
- URA7 (CTP synthase URA7)
- PFK26 (6-phosphofructo-2-kinase)
- PMC1 (calcium-transporting ATPase PMC1)
- CDC21 (thymidylate synthase)
- RFC4 (replication factor C subunit 4)
- SPO12 (Spo12p)
- GLO2 (hydroxyacylglutathione hydrolase GLO2)
- CAP2 (F-actin-capping protein subunit beta)
- AIM41 (Aim41p)
- NOP4 (mRNA-binding ribosome biosynthesis protein NOP4)
- RAS2 (Ras family GTPase RAS2)
- IDP3 (isocitrate dehydrogenase (NADP(+)) IDP3)
- RBD2 (putative rhomboid protease RBD2)
- FAR3 (Far3p)
- HBT1 (Hbt1p)
- GLO1 (lactoylglutathione lyase GLO1)
- GCR1 (transcription regulator GCR1)
- PGM2 (phosphoglucomutase PGM2)
- VMA13 (H(+)-transporting V1 sector ATPase subunit H)
- LSC1 (succinate--CoA ligase (GDP-forming) subunit alpha)
- SNT1 (Snt1p)
- MRPS5 (mitochondrial 37S ribosomal protein uS5m MRPS5)
- RPS11A (40S ribosomal protein uS17 RPS11A)
- RPB2 (DNA-directed RNA polymerase II core subunit RPB2)
- TRM9 (tRNA (carboxymethyluridine(34)-5-O)-methyltransferase)
- SCL1 (proteasome core particle subunit alpha 1)
- VOA1 (Voa1p)
- NUP85 (Nup85p)
- PCL6 (Pcl6p)
- RTG1 (Rtg1p)
- RIM1 (Rim1p)
- PSY2 (Psy2p)
- RFA2 (Rfa2p)
- ATP11 (Atp11p)
- CPR1 (peptidylprolyl isomerase CPR1)
- STM1 (Stm1p)
- RMD9 (Rmd9p)
- HTA1 (histone H2A)
- SDS24 (Sds24p)
- CAF20 (Caf20p)
- EHT1 (medium-chain fatty acid ethyl ester synthase/esterase)
- ERG3 (C-5 sterol desaturase)
- SEY1 (dynamin-like GTPase SEY1)
- CTR9 (Ctr9p)
- GAS1 (1,3-beta-glucanosyltransferase GAS1)
- HOF1 (formin-binding protein HOF1)
- BRE1 (E3 ubiquitin-protein ligase BRE1)
- AAP1 (arginine/alanine aminopeptidase)
- PST1 (Pst1p)
- ECM29 (Ecm29p)
- DIA2 (DNA-binding SCF ubiquitin ligase subunit DIA2)
- AEP3 (Aep3p)
- ELP2 (Elongator subunit ELP2)
- ISW1 (chromatin-remodeling ATPase ISW1)
- SAC6 (fimbrin)
- SFG1 (Sfg1p)
- CDC39 (CCR4-NOT core subunit CDC39)
- CMD1 (calmodulin)
- TKL2 (transketolase TKL2)
- YOP1 (Yop1p)
- CAJ1 (Caj1p)
- ALO1 (D-arabinono-1,4-lactone oxidase)
- CKI1 (bifunctional choline kinase/ethanolamine kinase CKI1)
- RFA3 (Rfa3p)
- YRA1 (RNA-binding protein YRA1)
- TSC11 (TORC2 complex subunit TSC11)
- INO1 (inositol-3-phosphate synthase INO1)
- PRP8 (U4/U6-U5 snRNP complex subunit PRP8)
- SSE1 (adenyl-nucleotide exchange factor SSE1)
- PCK1 (phosphoenolpyruvate carboxykinase PCK1)
- HTZ1 (histone H2AZ)
- GCN1 (Gcn1p)
- FMP45 (Fmp45p)
- ATG2 (Atg2p)
- OSH7 (oxysterol-binding protein related protein OSH7)
- SSA1 (Hsp70 family ATPase SSA1)
- SWC4 (Swc4p)
- ACB1 (long-chain fatty acid transporter ACB1)
- ERG13 (hydroxymethylglutaryl-CoA synthase)
- OYE3 (NADPH dehydrogenase)
- MLP1 (Mlp1p)
- RIF1 (DNA-binding protein RIF1)
- RTS3 (Rts3p)
- FIP1 (cleavage polyadenylation factor subunit FIP1)
- DOP1 (Dop1p)
- AVO1 (Avo1p)
- RFA1 (replication factor A subunit protein RFA1)
- GLC7 (type 1 serine/threonine-protein phosphatase catalytic subunit GLC7)
- CEX1 (COPI-interacting protein CEX1)
- GRE3 (trifunctional aldehyde reductase/xylose reductase/glucose 1-dehydrogenase (NADP(+)))
- PCI8 (Pci8p)
- TOP1 (DNA topoisomerase 1)
- YPT1 (Rab family GTPase YPT1)
- SLA2 (Sla2p)
- HSP31 (glutathione-independent methylglyoxalase)
- GUK1 (guanylate kinase)
- GCN2 (serine/threonine-protein kinase GCN2)
- RPL15B (60S ribosomal protein eL15 RPL15B)
- USA1 (Usa1p)
- HRB1 (mRNA-binding protein)
- MRL1 (Mrl1p)
- KIP1 (Kip1p)
- HUG1 (Hug1p)
- GAR1 (H/ACA snoRNP pseudouridylase subunit GAR1)
- GIS2 (mRNA-binding translational activator GIS2)
- IML1 (GTPase-activating protein IML1)
- URA3 (orotidine-5'-phosphate decarboxylase)
- RPT5 (proteasome regulatory particle base subunit RPT5)
- ADE17 (bifunctional phosphoribosylaminoimidazolecarboxamide formyltransferase/IMP cyclohydrolase ADE17)
- GSY1 (glycogen (starch) synthase GSY1)
- POP2 (CCR4-NOT core DEDD family RNase subunit POP2)
- GLC3 (1,4-alpha-glucan branching enzyme)
- AFG3 (AAA family ATPase AFG3)
- SNC2 (SNAP receptor SNC2)
